Organism: Macaca mulatta
Source: Gene Ontology annotations
Aspect: cellular component
Evidence codes: IBA biological aspect of ancestor; IEA electronic annotation

Genes annotated directly (6):
- MCM3 (minichromosome maintenance complex component 3): part of, IBA; IEA
- MCM6 (minichromosome maintenance complex component 6): part of, IBA; IEA
- MCMBP (minichromosome maintenance complex binding protein): colocalizes with, IEA
- MCMDC2 (minichromosome maintenance domain containing 2): part of, IEA
- MMS22L (MMS22 like, DNA repair protein): colocalizes with, IEA
- TONSL (tonsoku like, DNA repair protein): colocalizes with, IEA

Genes annotated directly: part of, IEA; IBA (6):
MCM4, MCM9, MCM8, MCM2, MCM5, MCM7

GO term: MCM complex
A hexameric protein complex required for the initiation and regulation of DNA replication.
Identifier: GO:0042555
Synonyms: mini-chromosome maintenance complex
Parent terms: is a protein-containing complex
Child terms with annotated genes: MCM8-MCM9 complex (2)
